Organism: Homo sapiens
Source: DSigDB
Evidence: Therapeutic Target Database

Inhibitor (7):
- CA9 (carbonic anhydrase 9)
- CA12 (carbonic anhydrase 12)
- CA14 (carbonic anhydrase 14)
- CA6 (carbonic anhydrase 6)
- CA1 (carbonic anhydrase 1)
- CA4 (carbonic anhydrase 4)
- CA2 (carbonic anhydrase 2)

Compound: p-coumaric acid
